# regulation of cell growth (GO:0001558)

Organism: Caenorhabditis elegans
Source: WormEnrichr library Coexpression Predicted GO Biological Process 2018
Set type: genes predicted for the term from their co-expression with genes already linked to it

Genes (139):
deb-1 gid-2 rig-6 unc-33 C24A8.6 eat-17 pezo-1 kin-29 unc-43 fut-8 bar-1 mdl-1 F54D1.6 lin-14 cebp-1 lin-2 sma-9 dlk-1 bicd-1 hif-1 pde-6 aex-3 plc-1 emb-9 lrp-2
plx-2 kcc-2 hda-4 ceh-18 shn-1 zoo-1 egl-44 tbc-14 unc-53 hlb-1 lrk-1 mig-6 mrp-1 dep-1 ikb-1 mef-2 pat-2 lin-59 nep-2 tat-2 daf-8 egl-19 tax-6 dys-1 unc-36
ncr-1 ptp-3 ccch-1 inx-16 unc-14 F43B10.1 kgb-1 let-805 jac-1 soc-2 kin-2 ajm-1 exc-7 unc-13 lfe-2 apa-2 hlh-11 catp-7 blmp-1 atgp-1 unc-2 T04B8.5 B0198.3 ZC190.4 unc-116
egl-15 unc-16 tln-1 tpa-1 gck-4 vhp-1 zfh-2 syg-1 unc-83 klc-2 unc-49 fbxl-1 unc-73 unc-68 jun-1 spc-1 cst-2 syx-2 nkb-1 lrp-1 sup-37 jph-1 abts-3 etr-1 tub-2
mlk-1 eps-8 egl-8 unc-51 mca-3 egl-10 unc-70 rpm-1 pde-4 unc-44 nhl-1 camt-1 nhx-4 vab-10 nhr-3 slo-1 unc-82 sdpn-1 dre-1 cpna-1 mnk-1 pry-1 olrn-1 gpb-1 gon-2
magi-1 lin-17 gon-1 ace-2 nlg-1 rbc-1 par-1 catp-1 saeg-1 plx-1 exc-5 vab-19 acy-3 uig-1
